Gene set: microbody (GO:0042579)
Species: Caenorhabditis elegans
Database: WormEnrichr library GO Cellular Component AutoRIF Predicted zscore
Set type: genes predicted for the term from their co-expression with genes already linked to it

Genes (200):
ZK550.6, ucr-2.1, nhr-14, F41C3.2, K07E3.4, cbp-3, saeg-1, nkb-3, unk-1, gba-1, ttr-41, swt-1, lec-5, faxc-2, nhr-80, acds-10, T19D12.2, C24A3.4, mecr-2, ttr-18, mfsc-1, bas-1, tps-2, pcp-1, nadk-1,
T21C9.6, camt-1, zipt-2.1, tmem-135, pmp-4, clh-1, ZK809.8, cdr-6, Y43E12A.2, catp-7, ampd-1, B0303.11, hacl-1, R11F4.1, zip-12, ZK1321.4, ptr-24, alh-12, gpd-2, hif-1, dhs-28, acs-17, ZK1290.13, Y46D2A.2, acs-22,
sma-10, klf-1, pmt-1, acl-7, C18B2.5, F45E1.4, ppm-2, C46G7.1, C18E9.9, lfe-2, exc-15, cest-26, glt-1, str-176, ctl-2, F49E2.2, hmit-1.3, math-26, R04B5.5, asb-2, trak-1, alh-4, Y47G6A.5, gpd-3, gob-1,
F40F8.5, Y38F2AR.12, T02C5.1, ncr-1, ctl-1, bar-1, nhr-27, Y54F10AM.8, acs-5, pbo-4, T20B3.1, nhr-5, lonp-2, klo-1, ech-8, plc-2, rskn-2, Y51A2D.13, got-1.2, ftn-2, ptr-14, F42G2.2, fard-1, tric-1B.1, dct-6,
icl-1, F09F7.5, C49A9.6, prx-13, dhs-2, ZK1058.9, Y43C5A.2, B0302.5, F46G10.2, egl-44, hpd-1, acox-1.1, ads-1, cah-3, maoc-1, T28F3.8, F40A3.1, pqm-1, F58A6.1, Y43F8C.13, F26A3.4, snf-3, acox-1.6, K02D10.1, Y32F6A.4,
dhs-18, scav-1, ceeh-2, F36A2.3, nhr-8, mak-1, pnp-1, T10B5.7, acs-14, K11D9.3, gyg-1, F22E12.1, M04C3.1, cpz-2, F56D5.6, daf-22, alh-5, acox-3, ras-2, F46H5.7, F35C8.5, cpna-1, idhg-2, cah-4, adah-1,
F32B5.6, dhrs-4, kola-5, ipla-7, gst-42, ifbp-1, H10E21.1, itx-1, dpyd-1, ifc-2, ceeh-1, mxl-3, tep-1, hum-8, nlt-1, kcc-2, R07E3.1, mmad-1, fdr-1, gei-1, dlk-1, F55A11.6, tps-1, D2021.4, gcp-2.1,
B0272.4, pxmp-4, spig-11, acs-7, zmp-4, ceh-18, ges-1, F25E5.8, dhs-20, ptr-13, nrfl-1, T08B1.1, fshr-1, nhr-130, R09F10.1, dec-7, ZK470.2, pes-4, K03A11.5, ets-4, T12B3.3, nhr-45, pmp-2, ttr-46, Y32F6B.1
